# cellular response to purine-containing compound

Organism: Sus scrofa
Source: Gene Ontology annotations
Aspect: biological process
Evidence codes: IEA electronic annotation

Any process that results in a change in state or activity of a cell (in terms of movement, secretion, enzyme production, gene expression, etc.) as a result of a purine-containing compound stimulus.

Genes annotated directly (1):
- P2RY1 (purinergic receptor P2Y1): involved in, IEA

Further genes annotated to more specific terms (3):
- CASQ2 (calsequestrin 2)
- RYR1 (ryanodine receptor 1)
- RYR2 (ryanodine receptor 2)

Identifier: GO:0071415
Parent terms: is a response to purine-containing compound
Child terms with annotated genes: cellular response to caffeine (3)
